Phenotype: Rib spur
Species: Homo sapiens
Database: Human Phenotype Ontology gene annotations
Description: A bony projection (spur, osteophyte) originating from a rib.
Identifier: HP:6000652
Parent terms: is a Abnormal rib morphology

Genes with this phenotype in their diseases (2):
- DLL3 (delta like canonical Notch ligand 3): spondylocostal dysostosis 1, autosomal recessive (OMIM:277300)
- MESP2 (mesoderm posterior bHLH transcription factor 2): spondylocostal dysostosis 1, autosomal recessive (OMIM:277300)
